PD148560
Homo sapiens, Probes & Drugs

Targets (8):
- MAPT (microtubule associated protein tau): biochemical pActivity 4.55
- NPC1 (NPC intracellular cholesterol transporter 1): biochemical pActivity 5.4
- PHKA2 (phosphorylase kinase regulatory subunit alpha 2): biochemical pActivity 4.9
- PKM (pyruvate kinase M1/2): biochemical pActivity 4.5
- RAB9A (RAB9A, member RAS oncogene family): biochemical pActivity 5.55
- RORC (RAR related orphan receptor C): biochemical pActivity 4.75
- SMN1 (survival of motor neuron 1, telomeric): biochemical pActivity 4.8
- TP53 (tumor protein p53): biochemical pActivity 5.0
